Organism: Saccharomyces cerevisiae
Source: YeastEnrichr library GO Biological Process 2018
Set type: genes annotated to a Gene Ontology biological process

Genes (66):
- COA4 (Coa4p)
- DMA2 (ubiquitin-conjugating protein DMA2)
- IRC25 (Irc25p)
- CLC1 (clathrin light chain CLC1)
- KAP95 (karyopherin beta)
- NUP157 (Nup157p)
- TOM5 (Tom5p)
- CDC10 (septin CDC10)
- CMC2 (Cmc2p)
- SAM35 (SAM complex subunit SAM35)
- PNO1 (Pno1p)
- GIM5 (Gim5p)
- MMM1 (ERMES complex subunit MMM1)
- IMP2 (endopeptidase catalytic subunit)
- NUP170 (Nup170p)
- COX23 (Cox23p)
- MDM10 (Mdm10p)
- PRE4 (proteasome core particle subunit beta 7)
- CDC11 (septin CDC11)
- SPG5 (Spg5p)
- DYN2 (dynein light chain)
- POC4 (Poc4p)
- IMP1 (endopeptidase catalytic subunit IMP1)
- GIM4 (tubulin-binding prefolding complex subunit GIM4)
- MIF2 (Mif2p)
- RBL2 (Rbl2p)
- COX13 (cytochrome c oxidase subunit VIa)
- HSP82 (Hsp90 family chaperone HSP82)
- DMA1 (ubiquitin-conjugating protein DMA1)
- GIN4 (protein kinase GIN4)
- SEM1 (proteasome regulatory particle lid subunit SEM1)
- PAC2 (Pac2p)
- YKE2 (tubulin-binding prefolding complex subunit YKE2)
- BNI5 (Bni5p)
- TAZ1 (lysophosphatidylcholine acyltransferase)
- HSP60 (chaperone ATPase HSP60)
- RPN6 (proteasome regulatory particle lid subunit RPN6)
- MIM2 (Mim2p)
- BCS1 (bifunctional AAA family ATPase chaperone/translocase BCS1)
- PIM1 (ATP-dependent Lon protease PIM1)
- GIM3 (tubulin-binding prefolding complex subunit GIM3)
- SEC65 (RNA-binding signal recognition particle subunit SEC65)
- RTN1 (Rtn1p)
- TIF3 (Tif3p)
- RCF1 (respiratory supercomplex assembly factor RCF1)
- CBF2 (Cbf2p)
- MIM1 (Mim1p)
- TOM6 (Tom6p)
- BLM10 (proteasome activator BLM10)
- ICE2 (Ice2p)
- SBA1 (Hsp90 cochaperone SBA1)
- SPR28 (septin SPR28)
- ADD66 (Add66p)
- SHS1 (septin SHS1)
- SAM37 (SAM complex subunit SAM37)
- CDC12 (septin CDC12)
- SKP1 (SCF ubiquitin ligase subunit SKP1)
- SLA2 (Sla2p)
- CDC3 (septin CDC3)
- PBA1 (Pba1p)
- CSE4 (centromeric DNA-binding histone H3-like protein CSE4)
- CTF13 (Ctf13p)
- MDM12 (ERMES complex subunit MDM12)
- CBT1 (Cbt1p)
- SPR3 (septin SPR3)
- NIC96 (linker nucleoporin NIC96)

Set: cellular protein complex assembly (GO:0043623)
